Rhizopus niveus: curated Gene Ontology annotations
Source: UniProt-GOA
Evidence codes: ISS sequence or structural similarity

cytoplasm (cellular component, GO:0005737)
- PGK1 (Phosphoglycerate kinase 1): located in, ISS
- PGK2 (Phosphoglycerate kinase 2): located in, ISS

mitochondrion (cellular component, GO:0005739)
- PGK1: located in, ISS
- PGK2: located in, ISS

phosphoglycerate kinase activity (molecular function, GO:0004618)
- PGK1: enables, ISS
- PGK2: enables, ISS
